# Glyoxylate and dicarboxylate metabolism

Organism: Mus musculus
Source: Enrichr library KEGG 2019 Mouse
Set type: genes taking part in a curated pathway
Resource: https://www.kegg.jp/

Genes (31):
Acss2, Acat2, Aco1, Dld, Gcsh, Csl, Agxt, Mmut, Hoga1, Acat1, Acss1, Pcca, Shmt1, Hyi, Glyctk, Afmid, Mdh2, Glul, Pccb, Pgp, Mcee, Aco2, Mdh1, Grhpr, Gldc,
Shmt2, Hao1, Cat, Amt, Hao2, Cs
